positive regulation of cell projection organization
Canis lupus familiaris, Gene Ontology annotations

Any process that activates or increases the frequency, rate or extent of the process involved in the formation, arrangement of constituent parts, or disassembly of cell projections.

Identifier: GO:0031346
Synonyms: positive regulation of cell projection organisation; up regulation of cell projection organization; up-regulation of cell projection organization; upregulation of cell projection organization
Parent terms: is a regulation of cell projection organization; is a positive regulation of cellular component organization
Regulates: positively regulates cell projection organization
Child terms with annotated genes: positive regulation of neuron projection development (50); positive regulation of axonogenesis (23); positive regulation of dendrite morphogenesis (10); positive regulation of plasma membrane bounded cell projection assembly (64); positive regulation of neuron projection arborization (3); positive regulation of lamellipodium organization (16); positive regulation of dendritic spine maintenance (1)
Aspect: biological process
Evidence codes: IEA electronic annotation

Genes annotated directly (2):
- PROM2 (prominin 2): involved in, IEA
- PLXNB2 (plexin B2): involved in, IEA

Further genes annotated to more specific terms (142):
PLXNB3 CROCC CDC42EP5 CBFA2T2 WRAP73 CUX2 PLXNC1 RAPGEF2 WNT1 MARK2 ISLR KCTD10 NCKAP1 POU4F2 CCL21 SHOX2 PLEKHM1 SCARF1 AVIL RAPGEF1 CAMK1 IL5 NTRK1 RAC2 EP300
FZD4 CARMIL1 AKIRIN1 BMPR2 FBXW8 PLK5 RREB1 ISLR2 CDC42EP2 ZMYND10 PLXNB1 PLXND1 MSTN CCDC88A RYK CDKL3 ARHGAP35 DDR1 DAB2IP TNN MYO3A RAC3 EPS8L1 PACSIN1 BDNF
MYO3B CDC42 GSK3B DBNL HRAS EPS8L2 DOCK11 TRPV2 ATOH7 CUL7 WASF2 INS VIM CEP135 PTK7 TAPT1 RAB11FIP3 IFT88 PTK2B ARAP1 ENTR1 FUT9 APBB1 ZFP91 PLA2G3
NTRK2 GNG2 RAP2A DSCAM SETX CDC42EP4 CAPRIN1 CAMK1D ABL2 STMN2 NTRK3 TMEM216 TOX CAPRIN2 ANLN TNF OCLN PALM NEURL1 MNS1 MIEN1 ALK RALA TWF2 CHODL
MAP3K13 SS18L1 DDR2 COBL EPS8L3 DEF8 SEPTIN7 CSF2 NRP1 SEMA4D ZFYVE27 A0A8I3Q4R3 WNT5A NDEL1 RIT2 APOE RETREG3 SEMA7A PPP1R35 CDC42EP1 CDKL5 STK26 SAXO1 NCKIPSD BMP7
HAP1 CCP110 VIL1 OBSL1 CORO1C F2RL1 KCTD17 CDC42EP3 PRKCI LRRC7 FES TWF1 IFT20 EPS8 ANKRD27 MAP6 NDNF
